# ZNF519 (zinc finger protein 519)

Organism: Homo sapiens
Source: ChEA3 tissue library, cervix
Content: genes co-expressed with the factor in samples of this tissue

Co-expressed genes (300):
CCDC125 PARP15 CHST12 CTD-2554C21.2 LRCH3 SHISA9 ASB3 ATP9B KLRD1 LRRC37A3 HELB HTN1 RP11-455G16.1 NEDD4 FSIP2 MBD5 GSG1 YIPF4 ASTN2 SSTR2 ZNF670-ZNF695 CFAP54 PCDHA4 CNKSR3 CATSPER2
AC008072.1 RP11-849H4.2 ZNF8 FTO ZNF250 SEPTIN7P2 PEX26 ABCC9 ACADSB ANXA2R ING5 ODF2L C4orf36 KCNB1 CA5B LINC02210 ZNF782 KPNA5 CYSLTR1 UBAP1L ZNF101 WDPCP ZNF674 TMEM67 C2orf92
AKAP5 ANKRD36BP2 NIBAN3 SLC27A5 ASPA ZNF552 PDE6A ZNF26 HERC2P8 UGT1A1 L2HGDH RP11-153M7.3 TANGO2 HERC2P5 BCAS4 TRAPPC2 WTIP TFDP2 ZSCAN30 ALG11 RP11-226E21.4 GCC2 KAT7 ZNF264 TRIM56
COL28A1 CLN8 HNRNPA1P54 POLN GRAMD4P3 ZNF70 ORAI2 ZNF383 PGM5P2 KANSL1L C12orf60 BCAS3 ZNF891 CA5A CCDC30 PIGL KIAA1328 TMEM116 FAM241A GNRHR2 ST3GAL2 RAD51D TAF8 FRK TMEM182
CCDC150 SRP72P2 CCDC157 ATXN3 RNF32 FAM227A WHAMMP3 CPAMD8 SRGAP1 L3MBTL1 HINFP DNM1P46 SAR1B CTD-3088G3.8 CROCCP3 SULT1B1 DMAC2L TSLIG3C LRP2BP ZFYVE26 SEPTIN14 TOGARAM2 SEC14L6 DFFB GABPB2
SLC19A3 RILPL1 MIPOL1 GUSBP3 EMC3-AS1 FGF13 GFOD2 CHRNA7 ZBTB25 PRKAB1 NOPCHAP1 ZNF321P MPV17L SCD5 AL023806.1 LRRD1 KCNV1 IFT122 SLC35E3 DNASE1 TMEM41B ACSM2B TBC1D32 POMT2 EPB41L4A
EYS INPP5B PLA2G4D RP11-124L9.1 SLFN12L ABRAXAS1 RPAIN TYW5 FAM161A E2F5 IFT22 RNF125 B3GALT1 ZNF274 RPAP2 METTL2B POTEE ARL17B RNF115 C15orf40 OPA3 FSD2 POTEI PLEKHM1P1 INTS6
GTF2IP12 CDKL5 RP11-288H12.3 ILKAP COX18 RP11-274B21.12 ADGB FER1L5 ZNF573 ZNF765 RP11-111M22.2 AC004076.7 IYD ZNF543 ZNF419 AC008132.13 SLC36A2 BEST3 ZNF506 TCEANC2 ZDHHC15 SNX29P2 TMEM45A CALM2P2 PRORY
BMS1P17 SCLY SLC25A34 AC007040.11 ZBTB8B ZNF667 MTRFR RP11-74M13.4 ADCY2 MDM2 PAAF1 TIAL1 CFAP91 PLXDC1 ZNF440 ZNF487 A1BG MYOZ3 LINC00680 EPHA10 PRRT3 CCDC144NL METTL21A FAM221A MITD1
RP11-568K15.1 ZNF788P RPS6KA5 GFRA1 LRTOMT NEB LRRTM4 GPR4 ZNF875 ZNF280D ERCC4 ZNF557 ACOT11 LCLAT1 SNX18P12 PTPN7 P2RX2 BLOC1S6 MORC4 CEP43 FREM2 RAMP3 EXOSC6 ZSWIM7 SLC35E2A
TRIM61 DNAI4 IQCN ZNF726 PGBD4 MCPH1 PCDHB16 EMP2 RPH3A SLC25A16 PPM1D GOLGA8R ZNF493 RBMX CELP SUCLG2P4 ZNF431 CEP112 PREX2 CSKMT ZNF365 GP2 ZNF677 KCNMB2 ZNF652
IDI2 KCNJ6 ZNF814 CCDC192 ADAMTSL3 MYO18A MMS22L CLN3 NOTO SFXN2 THAP6 FAM153A PDE4C ZNF587 LRRC37A5P SLC60A2 TBC1D8B ACSBG1 WFDC11 XYLB ZNF829 AC138517.6 TTYH1 RAB36 TEX9
